GO term: glucose-6-phosphate dehydrogenase activity
Species: Mus musculus
Database: Gene Ontology annotations
Description: Catalysis of the reaction: D-glucose 6-phosphate + NADP+ = D-glucono-1,5-lactone 6-phosphate + NADPH + H+.
Identifier: GO:0004345
Synonyms: 6-phosphoglucose dehydrogenase activity; D-glucose 6-phosphate dehydrogenase activity; G6PDH; glucose 6-phosphate dehydrogenase (NADP) activity; glucose-6-phosphate 1-dehydrogenase activity; NADP-dependent glucose 6-phosphate dehydrogenase activity
Parent terms: is a oxidoreductase activity, acting on the CH-OH group of donors, NAD or NADP as acceptor
Aspect: molecular function
Evidence codes: EXP inferred from experiment; IBA biological aspect of ancestor; IDA direct assay; IEA electronic annotation; IMP mutant phenotype; ISO sequence orthology; ISS sequence or structural similarity

Genes annotated directly (3):
- G6pd2 (glucose-6-phosphate dehydrogenase 2): enables, IDA PMID:9169132; IEA; ISS; IBA; 1 more
- G6pdx (glucose-6-phosphate dehydrogenase X-linked): enables, IMP PMID:10627286; IMP (part of pentose-phosphate shunt, oxidative branch; occurs in cytosol) PMID:12466018; IDA PMID:12521604; EXP PMID:12831846; 22 more
- H6pd (hexose-6-phosphate dehydrogenase (glucose 1-dehydrogenase)): enables, IDA PMID:12831846; IMP (occurs in liver; occurs in endoplasmic reticulum) PMID:18222920; IMP (occurs in skeletal muscle; occurs in sarcoplasmic reticulum) PMID:18222920; EXP PMID:4169027; 3 more
